SUM159PT
Homo sapiens, Enrichr library DepMap WG CRISPR Screens Broad CellLines 2019

Set type: genes whose CRISPR knockout reduces the fitness of a cancer cell line
Resource: https://depmap.org/

Genes (301):
SMARCA5, DSPP, EMC6, H2AC12, LCN10, ZFR, ADAT1, TIGD1, IER3, SLC35G6, TEPSIN, FADD, KCNJ4, GIGYF1, MARCKS, LIG3, FPGS, IWS1, HBS1L, SCRT1, UMPS, EML2-AS1, FIS1, MYB, CAD,
CCDC107, ARF6, H2BC15, PF4, SUPT7L, CHP1, SLX9, GTF3C3, DNAJB1, RND1, CD2BP2, SCARB1, TAF6L, TMOD4, SSB, LSM14A, SGPP1, TFAP4, POLR1G, MCRS1, DROSHA, TADA1, NT5C3B, PIGH, UBE2O,
ITGAV, TBC1D29P, DDA1, SLC39A10, KRTAP9-2, TM9SF4, DNAJA1, LCMT1, NUFIP1, NIPBL, KCTD10, CYP4F11, ZNF658, KEAP1, LMAN2, FBXO7, DNMT1, EML6, MON2, CHST4, GOLGA6L6, SYPL2, RAB4A, MRM2, ANKRD11,
LIN52, SNAP29, ZNF335, WDR86, SP1, CA7, FBXO36, PRICKLE1, CAMLG, TWF1, SREK1, IRF5, CFB, VPS45, VPS39, CYP4F2, ARHGAP11B, ABHD16A, RABL2A, CDH5, USP4, ARHGEF5, ARPC2, ASF1B, CBLN1,
PIAS1, SUDS3, FDX1, CCDC144NL, KRT18, TVP23C, RAB7A, TULP1, SAP130, COX10, ADNP, PRODH, MEX3A, ABCC6, ADSS2, DPPA3, VPS16, SUPT20H, MED31, ZNF100, PHGR1, CDK5RAP2, OSBP, YTHDF2, LRCH4,
C16orf86, H2AC14, TGFBR1, DHX58, MAPK14, TBC1D28, SYNCRIP, ATP1B3, ATP6V0D1, UCN, RPP25L, TMEM97, PAICS, MT2A, DPH1, CPAMD8, ZNHIT1, COX19, FRG1, C19orf25, MED24, RRAGC, PPME1, KIF20A, ELOF1,
EIF2AK4, MAP1LC3B, CENPF, DPY30, MAP2K7, CTDSPL2, BAG2, TEF, RBM33, WASHC3, TSSK4, MIEN1, TYMS, ARSB, IL24, UPF3A, ZNF24, SMG8, ACOT12, TSC2, SLC16A3, SETD1B, ANKS6, ABCG1, ARMC6,
TMEM127, WDTC1, ATP5PF, UBIAD1, CCDC43, PTTG1, ITGB3, ILK, MAST3, DDN, RAD1, CTBP2, SLC68A1, FLCN, RFFL, PTMA, TMT1A, CEP152, GATAD1, DPPA5, DNAAF5, GOLGA8N, COX6A1, USP19, RBX1,
AP1G2, LCE2A, ITGA4, NAGLU, HRAS, MZF1, TMEM82, DOLPP1, FOXC2, MXRA7, KIF20B, ITGB5, ANXA9, EP300, RANBP1, HNRNPUL2, HACL2, XYLT2, SLC20A1, ZNF132, EAF1, LGALS9B, CHLSN, GPATCH8, ARF1,
TSSK6, DNAJB6, VPS72, PLIN3, IDH3A, RNF115, PI4KB, DDRGK1, VPS54, RRAGA, FLII, ASPM, HS6ST1, INO80B, DPH2, SCYL1, FSAF1, PALM, MGAT1, PCDHA13, DGKA, AHRR, SIVA1, ACD, EGLN2,
EFR3A, NDUFAF7, SERF2, EFHC1, SLC3A2, SYT5, EED, VCL, LAMTOR1, ELOVL1, TEAD3, CEP68, BRD2, TAF5L, TSC1, CSDE1, FBXW11, PCDHA4, FTH1, SPNS1, ZBTB7A, CS, ZC3H11A, SOWAHB, BRIP1,
IFT80, DGKE, TADA2B, HOXD13, PIK3CA, DCAF6, WDR83, NKX2-5, SLC52A2, MEN1, EEF1E1, PXN, KRTAP10-1, WDR83OS, SPG21, SGCE, SETX, DERL2, ZSWIM7, RFK, OVOL2, ZACN, ACAD9, TNPO1, PHAF1,
COIL
